# NBEAL2

Organism: Homo sapiens
Source: miEAA, NPInter mature

microRNAs (20):
- hsa-miR-4458
- hsa-miR-301a-3p
- hsa-miR-3666
- hsa-miR-5195-3p
- hsa-miR-145-3p
- hsa-miR-152-3p
- hsa-miR-4500
- hsa-miR-6884-5p
- hsa-miR-4295
- hsa-miR-4770
- hsa-miR-301b-3p
- hsa-miR-454-3p
- hsa-miR-130a-3p
- hsa-miR-6088
- hsa-miR-130b-3p
- hsa-miR-93-3p
- hsa-miR-143-3p
- hsa-miR-199a-5p
- hsa-miR-199b-5p
- hsa-miR-19b-1-5p
